positive regulation of T cell activation via T cell receptor contact with antigen bound to MHC molecule on antigen presenting cell
Mus musculus, Gene Ontology annotations

Any process that activates or increases the frequency, rate or extent of T cell activation via T cell receptor contact with antigen bound to MHC molecule on antigen presenting cell.

Identifier: GO:2001190
Synonyms: positive regulation of T lymphocyte activation via T cell receptor contact with antigen bound to MHC molecule on antigen presenting cell; positive regulation of T-cell activation via T cell receptor contact with antigen bound to MHC molecule on antigen presenting cell; positive regulation of T-lymphocyte activation via T cell receptor contact with antigen bound to MHC molecule on antigen presenting cell
Parent terms: is a positive regulation of immune effector process; is a positive regulation of immune response; is a positive regulation of T cell activation; is a regulation of T cell activation via T cell receptor contact with antigen bound to MHC molecule on antigen presenting cell
Regulates: positively regulates T cell activation via T cell receptor contact with antigen bound to MHC molecule on antigen presenting cell
Aspect: biological process
Evidence codes: IEA electronic annotation; IMP mutant phenotype; ISO sequence orthology; ISS sequence or structural similarity

Genes annotated directly (3):
- Cd81 (CD81 antigen): involved in, IMP PMID:11046035; ISS; IEA; ISO
- H2-DMb1 (histocompatibility 2, class II, locus Mb1): involved in, ISO
- H2-DMb2 (histocompatibility 2, class II, locus Mb2): involved in, ISO
